Organism: Mus musculus
Source: miEAA, GO Annotations indirect mature

microRNAs (1):
mmu-miR-124-3p

microRNA set: vitamin transmembrane transport (GO:0035461)
